# Proliferative Diabetic Retinopathy

Organism: Homo sapiens
Source: Enrichr library GeDiPNet 2023
Set type: genes associated with a disease
Resource: http://gedipnet.bicnirrh.res.in/

Genes (16):
- C1orf94 (chromosome 1 open reading frame 94)
- WDR72 (WD repeat domain 72)
- KCNN3 (potassium calcium-activated channel subfamily N member 3)
- LINC02814 (long independently transcribed non-coding RNA 2814)
- COMMD1 (copper metabolism domain containing 1)
- CPM (carboxypeptidase M)
- ZFP82 (ZFP82 zinc finger protein)
- NAALADL2 (N-acetylated alpha-linked acidic dipeptidase like 2)
- GPATCH2 (G-patch domain containing 2)
- DPP10 (dipeptidyl peptidase like 10)
- CD96 (CD96 molecule)
- OC90 (otoconin 90)
- PRKAG2 (protein kinase AMP-activated non-catalytic subunit gamma 2)
- STUM (stum, mechanosensory transduction mediator homolog)
- SLC16A7 (solute carrier family 16 member 7)
- HLA-B (major histocompatibility complex, class I, B)
